Organism: Homo sapiens
Source: Harmonizome dataset NURSA Protein Complexes
Set type: protein complex
Association: protein-protein complex associations by identification of protein in complex recovered using IP-MS
Measurement: protein complex by immuno-precipitation followed by mass spectrometry

Genes (410):
ACTB, ACTC1, ACTG1, ACTG2, ACTL6A, ALYREF, ANAPC7, ANXA2, ANXA5, ARHGEF18, ARHGEF2, ARID1A, ARID1B, ARID2, ARID3A, ARID3B, ARL1, ATXN2, AZGP1, BPIFA1, BPIFB1, BRD7, CAPRIN1, CASD1, CBLL1,
CBR1, CBX3, CBX8, CCAR2, CCNT1, CCT5, CCT6A, CCT7, CCT8, CDC27, CDC5L, CDK9, CDSN, CEP128, CFL2, CHD4, CHRAC1, CKAP5, CLASP1, CLNS1A, CNOT3, COPZ1, CRBN, CSNK1A1L, CSTA,
CUL5, DAB2IP, DCD, DDB1, DDX17, DDX19A, DDX21, DDX23, DDX27, DDX39A, DDX3X, DDX3Y, DDX46, DDX5, DDX50, DDX52, DEK, DHX15, DHX9, DIDO1, DKC1, DLAT, DLD, DLST, DMBT1,
DNM2, DPF2, DSG1, DSP, EBNA1BP2, EEF1A1, EEF1A2, EEF1D, EEF1G, EFTUD2, EIF4A2, EIF4A3, EIF5AL1, ELAVL1, ELOA, ELOB, ENO1, EXOSC10, EXOSC6, EXOSC7, FASN, FBL, FHL2, FIP1L1, FLG2,
FLNA, FNTA, GANAB, GAPDH, GATAD2B, GCM1, GCN1, GEMIN5, GPI, GTF2I, GTF3C1, GTF3C2, H1-10, H1-3, H2AC18, H2AC7, H2AC8, H2AZ2, H2BC10, H4C16, HCFC1, HDAC1, HEXIM1, HMGA1, HNRNPA1,
HNRNPAB, HNRNPC, HNRNPD, HNRNPF, HNRNPH2, HNRNPK, HNRNPM, HNRNPR, HNRNPU, HP1BP3, HRNR, HSP90AA1, HSP90AB1, HSP90B1, HSPA1B, HSPA1L, HSPA2, HSPA4, HSPA5, HSPA6, HSPA8, HSPA9, HSPB1, HSPD1, IGFBP3,
ILF2, IMP3, IQGAP1, ISY1, JUP, KARS1, KIF23, KIF4A, KIF4B, KPNA2, KPNB1, KYNU, LARP7, LAS1L, LDHA, LDHB, LGALS7B, LMNA, LMNB1, LSM12, LTF, LYAR, LYZ, MADD, MAP7D3,
MARS1, MATR3, MCM6, MCM7, MDC1, MEPCE, MIDEAS, MKI67, MOB1A, MRTFB, MSH6, MTA2, MTREX, MUC5B, MYBBP1A, MYH9, NASP, NDRG1, NELFCD, NHP2, NOP10, NOP2, NOP56, NOP58, NPM1,
NUCLEOLIN, NUDC, NUDT21, NUMA1, NUP153, OSBPL10, OSBPL11, OSBPL9, PACS1, PARP1, PBRM1, PCBP1, PCBP2, PCMT1, PDCD11, PDHA1, PDHB, PDHX, PDIA4, PEX5, PFKL, PFKM, PFN1, PGK1, PGK2,
PHF10, PHF3, PHF8, PKM, PKP1, PLIN3, PLOD1, POLDIP3, POLR1A, POLR1D, POLR1E, POLR1G, POLR2A, POLR2B, PPIB, PPP2CB, PRB3, PRB4, PRDX1, PRDX6, PRMT5, PRPF19, PRPF4, PRPF40A, PRPF8,
PSMA2, PSMC2, PSMD14, PSMD3, PUF60, PUM1, QKI, RAB11A, RAB1B, RAB33B, RAB7A, RACGAP1, RALY, RARS1, RASSF7, RAVER1, RBBP4, RBM10, RBM15, RBM25, RBM28, RBM39, RBMXL1, REL, RFC1,
RFC2, RFC3, RFC4, RIF1, RPL10A, RPL11, RPL13, RPL14, RPL17P39, RPL18, RPL21, RPL22, RPL23, RPL23A, RPL24, RPL26L1, RPL27A, RPL29, RPL30, RPL31, RPL35, RPL4, RPL5, RPL7, RPL7A,
RPL8, RPLP0, RPLP2, RPS13, RPS14, RPS16, RPS18, RPS2, RPS23, RPS24, RPS25, RPS27A, RPS3, RPS4X, RPS5, RPS6, RPS7, RPS8, RPS9, RRP1, RUVBL1, RUVBL2, S100A7, S100A8, S100A9,
SAR1A, SAR1B, SCAF4, SF3A1, SF3B2, SF3B3, SFPQ, SLAIN2, SLTM, SMAD1, SMARCA1, SMARCA2, SMARCA4, SMARCA5, SMARCC2, SMARCD1, SMARCD2, SMARCE1, SMC3, SNRNP200, SNRPA1, SNRPD1, SNRPD3, SNRPE, SNU13,
SOD1, SOS1, SP1, SPDL1, SPTBN1, SRP14, STIP1, SYMPK, SYNPO2, TAGLN2, TARDBP, TBL3, TCOF1, TCP1, TH, TJP1, TKT, TOP1, TOP1MT, TOP2A, TOP2B, TP53BP1, TP53BP2, TPI1, TPM3,
TPM4, TPR, TRIM28, TRIO, TRIP12, TRIP13, TTC28, TUBA1B, TUBA3E, TUBAL3, TUBB, TUBB2A, TUBB4B, TUBB6, U2AF1, U2AF2, UBA1, USP28, USP39, VCP, VIM, VIRMA, WDR36, WDR5, WDR82,
WNT6, WTAP, XPO1, YWHAE, YWHAG, ZBTB44, ZC3H13, ZG16B, ZNF148, ZNF791

Gene list: BL5529 (CCDC99)
